IGFL1 (Homo sapiens): relations recorded in curated interaction databases

IGFL1 interacts with COL6A1 (BioGRID) [PMID 33961781]; COP1 (BioGRID) [PMID 33961781]; DPP9 (BioGRID) [PMID 33961781]; FBLN1 (BioGRID) [PMID 33961781]; GRN (BioGRID) [PMID 33961781]; HOXA1 (IntAct/BioGRID) [PMID 32296183]; IGFLR1 (IntAct) [PMID 21454693]; NPTX1 (BioGRID) [PMID 33961781]; NPTX2 (BioGRID) [PMID 33961781]; POU4F2 (IntAct/BioGRID) [PMID 32296183]; TMEM67 (BioGRID) [PMID 33961781].